# Reduced antithrombin III activity (HP:0001976)

Organism: Homo sapiens
Source: Enrichr library Human Phenotype Ontology
Set type: genes associated with a phenotype
Resource: http://www.human-phenotype-ontology.org/

Genes (9):
ALG6 DPAGT1 DPM1 MGAT2 MPI PGM1 PMM2 SERPINC1 SRD5A3
